# repairdeficient

Organism: Homo sapiens
Source: Harmonizome dataset GeneRIF Biological Term Annotations
Set type: biological term
Association: gene-biological term associations from literature-supported statements describing functions of genes
Measurement: association by literature curation

Genes (8):
- ATR (ATR checkpoint kinase)
- CCND1 (cyclin D1)
- CDX2 (caudal type homeobox 2)
- CHEK1 (checkpoint kinase 1)
- H2AX (H2A.X variant histone)
- KRT20 (keratin 20)
- NF1 (neurofibromin 1)
- SMO (smoothened, frizzled class receptor)
